Phenotype: enhanced behavioral response to amphetamine
Species: Mus musculus
Database: Mouse Genome Informatics, Mammalian Phenotype annotations of single-gene genotypes
Description: increased sensitivity to amphetamine resulting in a behavioral response, such as induced hyperactivity or stereotypic behavior, or decreased dosage threshold for the appearance of the behavioral response
Identifier: MP:0030585
Synonyms: enhanced behavioural response to amphetamine
Parent terms: is a abnormal behavioral response to amphetamine

Genes whose perturbation gives this phenotype (4):
- Cdnf (cerebral dopamine neurotrophic factor): Cdnf<tm1.1Uhb>/Cdnf<tm1.1Uhb> PMID:31783118
- Gpr88 (G-protein coupled receptor 88): Gpr88<tm1.1(cre/GFP)Rpa>/Gpr88<tm1.1(cre/GFP)Rpa> PMID:23064379
- Pianp (PILR alpha associated neural protein): Pianp<tm1d(KOMP)Wtsi>/Pianp<tm1d(KOMP)Wtsi> PMID:31511635
- Slc25a12 (solute carrier family 25 (mitochondrial carrier, Aralar), member 12): Slc25a12<Gt(OST123999)Lex>/Slc25a12<+> PMID:23216354
